Gene list: CKAP4
Species: Homo sapiens
Database: Enrichr library BioPlex 2017
Set type: proteins that physically interact with the named protein or belong to its complex
Resource: http://bioplex.hms.harvard.edu/

Genes (28):
- B3GAT3 (beta-1,3-glucuronyltransferase 3)
- C3AR1 (complement C3a receptor 1)
- CHRNA9 (cholinergic receptor nicotinic alpha 9 subunit)
- COLEC10 (collectin subfamily member 10)
- FBXO28 (F-box protein 28)
- FEZ1 (fasciculation and elongation protein zeta 1)
- FRMD3 (FERM domain containing 3)
- HAUS7 (HAUS augmin like complex subunit 7)
- HS2ST1 (heparan sulfate 2-O-sulfotransferase 1)
- INTS4P2 (integrator complex subunit 4 pseudogene 2)
- IPPK (inositol-pentakisphosphate 2-kinase)
- KCNA10 (potassium voltage-gated channel subfamily A member 10)
- LPAR1 (lysophosphatidic acid receptor 1)
- LYPD3 (LY6/PLAUR domain containing 3)
- LYPD6 (LY6/PLAUR domain containing 6)
- MED21 (mediator complex subunit 21)
- PRELP (proline and arginine rich end leucine rich repeat protein)
- RGS3 (regulator of G protein signaling 3)
- RNF144A (ring finger protein 144A)
- RTN4R (reticulon 4 receptor)
- SEMA7A (semaphorin 7A (JohnMiltonHagen blood group))
- SLC39A4 (solute carrier family 39 member 4)
- SLC7A1 (solute carrier family 7 member 1)
- SSMEM1 (serine rich single-pass membrane protein 1)
- STS (steroid sulfatase)
- TNFRSF10B (TNF receptor superfamily member 10b)
- TRIM13 (tripartite motif containing 13)
- YIF1B (Yip1 interacting factor homolog B, membrane trafficking protein)
